Gene set: Left ventricular noncompaction cardiomyopathy
Species: Homo sapiens
Database: Harmonizome dataset ClinVar Gene-Phenotype Associations
Description: Left ventricular non-compaction (LVNC) is characterized by prominent left ventricular trabeculae and deep inter-trabecular recesses. The myocardial wall is often thickened with a thin, compacted epicardial layer and a thickened endocardial layer. In some patients, LVNC is associated with left ventricular dilatation and systolic dysfunction, which can be transient in neonates. (Human Phenotype Ontology, HP_0011664)
Link: http://www.ncbi.nlm.nih.gov/medgen/?term=CN167392
Set type: phenotype
Association: gene-phenotype associations by crowd-sourced curation
Measurement: genetic association by literature curation

Genes (1):
- MYH7 (myosin heavy chain 7)
